GO term: phospholipid translocation
Species: Danio rerio
Database: Gene Ontology annotations
Description: The movement of a phospholipid molecule from one leaflet of a membrane bilayer to the opposite leaflet.
Identifier: GO:0045332
Parent terms: is a phospholipid transport; is a lipid translocation
Child terms with annotated genes: plasma membrane phospholipid scrambling (21); lysophospholipid translocation (2)
Aspect: biological process
Evidence codes: IBA biological aspect of ancestor

Genes annotated directly: involved in, IBA (14):
atp8b5a, atp10b, atp8b4, atp8b5b, atp9b, ano11, ano5a, ano5b, atp8b2, atp8b3, atp8b1, slc66a2, atp10a, cdc50aa

Further genes annotated to more specific terms (22):
ano6, ano7, ano9b, atg9b, clptm1l, mfsd2aa, mfsd2ab, plscr3a, serinc5, si:ch211-71m22.1, si:ch211-71m22.3, si:ch211-71m22.5, si:ch73-170d6.4, si:ch73-206p6.1, si:dkey-62k3.6, tmem41b, vmp1, xkr6a, xkr6b, xkr8.1, xkr8.2, xkr8.4
